Gene set: BL595 (APTX)
Species: Homo sapiens
Database: Harmonizome dataset NURSA Protein Complexes
Set type: protein complex
Association: protein-protein complex associations by identification of protein in complex recovered using IP-MS
Measurement: protein complex by immuno-precipitation followed by mass spectrometry

Genes (308):
ABCF3, ACTB, ACTL6A, AFF4, AHCTF1, AHNAK, AIP, AKAP8L, ALDOA, ANLN, ANP32B, ANXA2, APTX, ARHGEF2, ARMC7, ATXN1L, BAG3, BCAS2, BSG, C3, C4B, CALR, CAP1, CBX8, CCAR1,
CCAR2, CCDC78, CCT2, CCT3, CCT5, CCT7, CCT8, CDC5L, CDC73, CDK2, CEP44, CHD8, CHTF18, CLASP2, CNOT1, COIL, COPB1, CPS1, CPSF1, CRBN, CTNND1, DCD, DDIT4, DDX17, DDX21,
DDX3X, DDX3Y, DDX46, DDX5, DKC1, DNAJA1, DNM1L, DNM2, DSP, EBNA1BP2, EEF1A1, EEF1A2, EEF1G, EEF2, EFTUD2, EIF3D, EIF3G, EIF4A1, EIF4A3, EIF4G1, ELOA, ENO1, EPPK1, ERC1, ETV6,
EXOSC10, EXOSC4, EXOSC6, FAM120A, FBL, FBLN1, FHL3, FIP1L1, FLNA, FNDC11, FSCN1, GAPDH, GATAD2B, GCN1, GHSR, GPI, GTF2I, GTF2IRD1, GTF3C1, GZF1, HADHB, HDLBP, HEATR4, HLTF, HNRNPD,
HNRNPL, HNRNPM, HNRNPU, HRNR, HROB, HSD17B10, HSP90AA1, HSP90AB1, HSP90B1, HSPA1A, HSPA1B, HSPA1L, HSPA2, HSPA5, HSPA6, HSPA8, HSPA9, HSPB1, HSPD1, HTATSF1, IMMT, INTS6L, IPO5, IQGAP1, IRX4,
JAKMIP2, KCTD18, KDM1A, KHDRBS1, KHDRBS3, KHSRP, KIF20A, KIF23, KIF2B, KLHDC10, KPNA1, KPNA2, LDHA, LIG3, LMNA, LRWD1, MAD1L1, MAGED2, MATR3, MCM4, MEF2A, MFAP4, MKI67, MLLT1, MOB1A,
MRE11, MSH2, MTA2, MTREX, MYH9, MYOM1, MYRIP, NACC1, NASP, NAT10, NES, NFATC3, NIBAN2, NMNAT1, NOL7, NOLC1, NOP2, NOP56, NOP58, NPEPPS, NPM1, NSUN2, NUDC, NUMA1, NUP107,
NUP155, OR1L3, ORC1, ORC3, ORC4, OSMR, OXSR1, PARP1, PBRM1, PCBP1, PCBP2, PCBP3, PCMT1, PCMTD1, PDE9A, PDIA4, PDXDC2P-NPIPB14P, PFKP, PHB2, PHF8, PIH1D1, PKM, PKP3, PLIN3, POLDIP3,
POLR1A, POLR1C, POLR2E, PRDX1, PRPF3, PRPF6, PRPF8, PSMA5, PTBP1, QKI, RACGAP1, RAD50, RANGAP1, RBM14, RBM26, RBM39, RFC2, RFC3, RFC4, RFC5, RPA1, RPAP3, RPL7, RPRD2, RPS3,
RPS4X, RPS8, RTN4, RUVBL1, RUVBL2, SAR1A, SBNO1, SCAF4, SEC31A, SEPTIN8, SEPTIN9, SERPINB3, SF3A1, SF3A3, SF3B1, SF3B3, SFPQ, SLC25A4, SLC7A5, SLIRP, SMARCC2, SMC3, SMC4, SMG1, SMG8,
SMG9, SNRNP200, SNRPA1, SNRPB, SSR4, STAT3, SUGP2, SYMPK, TAF10, TAF6, TARDBP, TBL3, TCEAL1, TCOF1, TCP1, TECPR2, TK1, TKT, TOP1, TOP2A, TOP2B, TPX2, TRIM21, TRIM28, TRIP13,
TUBA1B, TUBA3E, TUBA4A, TUBB, TUBB2A, TUBB4B, TUBB6, U2AF1, UBA52, UBAP2L, UBQLN1, UTP18, VIM, WASHC2A, WDR3, WDR36, WIZ, WRNIP1, WTAP, XPNPEP1, XPO1, XPO5, XRCC6, XRN2, YBX1,
YWHAE, ZBTB1, ZBTB33, ZBTB45, ZC3H11A, ZFC3H1, ZNF148, ZNF852
